Disease: Orofaciodigital Syndrome I
Species: Homo sapiens
Database: DisGeNET, all sources
UMLS: C1510460
Class: Disease or Syndrome

Score 0.3 or more (2):
OFD1, C2CD3

Score below 0.1, mostly text-mined (15):
TMEM107 FOXG1 GLI3 ANOS1 PCBD1 SERPINA4 CDKL5 KIAA0753 SDCCAG8 IFT57 DDX59 CEP20 SCLT1 HFM1 FAM149B1
